Organism: Caenorhabditis elegans
Source: WormBase anatomy annotations

Genes expressed here (3):
- ife-1 (Eukaryotic translation initiation factor 4E-1;eIF-4F 25 kDa subunit): WBPaper00059332
- snf-10 (Transporter): WBPaper00045386
- vbh-1 (RNA helicase): WBPaper00031012

Structure: secondary spermatocyte
A haploid immature germ cell which forms in the gonad by the division of a diploid primary spermatocyte. It undergoes a second meiotic division to complete meiosis, at which time the daughter cells detach from the residual body to become spermatids.
Identifier: WBbt:0008592
Parent terms: is a spermatocyte
